Disease: hypophosphatemia
Species: Caenorhabditis elegans
Database: Alliance of Genome Resources disease annotations
Description: A phosphorus metabolism disease that is characterized by hypophosphatemia and the symptoms of osteomalacia including bone pain, skeletal deformities and osteoarthritis.
Identifier: DOID:0050336
Synonyms: hypophosphatemias
Parent terms: is a phosphorus metabolism disease
Child terms with annotated genes: hypophosphatemic nephrolithiasis/osteoporosis (2); Hypophosphatemic Rickets (5); Familial Hypophosphatemia (5)
Evidence codes: IEA electronic annotation

Associated genes (1):
- ZK563.2 (Sodium-dependent phosphate transport protein 2B): marker via orthology, IEA based on Slc34a1 (Rno)

Further genes annotated to more specific terms (5):
- nep-2 (Neprilysin-2)
- nrfl-1 (Na(+)/H(+) exchange regulatory cofactor-like protein nrfl-1)
- clh-5 (Chloride channel protein)
- let-756 (Protein let-756)
- famk-1 (Extracellular serine/threonine protein kinase CeFam20)
